microRNA set: NACC1
Species: Homo sapiens
Database: miEAA, miRTarBase mature

microRNAs (269):
hsa-miR-23c, hsa-miR-4270, hsa-miR-6739-5p, hsa-miR-149-3p, hsa-miR-147a, hsa-miR-3692-5p, hsa-miR-4763-3p, hsa-miR-7154-3p, hsa-miR-6511a-5p, hsa-miR-7111-3p, hsa-miR-199b-3p, hsa-miR-663b, hsa-miR-4441, hsa-miR-6769a-5p, hsa-miR-16-2-3p, hsa-miR-4472, hsa-miR-3184-5p, hsa-miR-376c-5p, hsa-miR-6769b-5p, hsa-miR-874-5p, hsa-miR-504-5p, hsa-miR-3929, hsa-miR-194-3p, hsa-miR-485-5p, hsa-miR-3153,
hsa-miR-7110-5p, hsa-miR-4478, hsa-miR-4519, hsa-miR-3175, hsa-miR-6781-5p, hsa-miR-3612, hsa-miR-6779-5p, hsa-miR-4268, hsa-miR-1273h-5p, hsa-miR-615-3p, hsa-miR-6500-3p, hsa-miR-6857-5p, hsa-miR-3196, hsa-miR-1237-5p, hsa-miR-4756-5p, hsa-miR-6752-5p, hsa-miR-6081, hsa-miR-6747-5p, hsa-miR-4447, hsa-miR-4283, hsa-miR-146a-5p, hsa-miR-6787-5p, hsa-miR-4764-5p, hsa-miR-4324, hsa-miR-541-3p,
hsa-miR-1244, hsa-miR-6743-3p, hsa-miR-1200, hsa-miR-650, hsa-miR-30b-3p, hsa-miR-5698, hsa-miR-654-5p, hsa-miR-1915-3p, hsa-miR-1207-5p, hsa-miR-7150, hsa-miR-6762-3p, hsa-miR-6808-5p, hsa-miR-4493, hsa-miR-637, hsa-miR-6763-5p, hsa-miR-6829-5p, hsa-miR-6499-3p, hsa-miR-216a-5p, hsa-miR-6861-5p, hsa-miR-7109-5p, hsa-miR-3132, hsa-miR-582-5p, hsa-miR-6778-5p, hsa-miR-3941, hsa-miR-6764-5p,
hsa-miR-5194, hsa-miR-185-5p, hsa-miR-6883-5p, hsa-miR-939-5p, hsa-miR-6846-5p, hsa-miR-130a-5p, hsa-miR-6842-5p, hsa-miR-6731-5p, hsa-miR-8485, hsa-miR-7106-5p, hsa-miR-3689a-3p, hsa-miR-4640-5p, hsa-miR-589-5p, hsa-miR-4723-5p, hsa-miR-1321, hsa-miR-7113-5p, hsa-miR-218-5p, hsa-miR-1245b-3p, hsa-miR-4739, hsa-miR-4657, hsa-miR-4728-5p, hsa-miR-4725-5p, hsa-miR-18b-5p, hsa-miR-3615, hsa-miR-92a-1-5p,
hsa-miR-544b, hsa-miR-6851-5p, hsa-miR-92a-2-5p, hsa-miR-3911, hsa-miR-887-5p, hsa-miR-6825-5p, hsa-miR-6754-5p, hsa-miR-6895-5p, hsa-miR-603, hsa-miR-8088, hsa-miR-1972, hsa-miR-218-2-3p, hsa-miR-6887-5p, hsa-miR-6734-5p, hsa-miR-3180, hsa-miR-4731-5p, hsa-miR-3147, hsa-miR-6732-5p, hsa-miR-3934-5p, hsa-miR-6877-5p, hsa-miR-7-5p, hsa-miR-3150a-3p, hsa-miR-7153-5p, hsa-miR-6884-5p, hsa-miR-6873-5p,
hsa-miR-423-5p, hsa-miR-6780b-5p, hsa-miR-1275, hsa-miR-1910-3p, hsa-miR-7847-3p, hsa-miR-4665-5p, hsa-miR-3665, hsa-miR-937-3p, hsa-miR-6799-5p, hsa-miR-663a, hsa-miR-6791-5p, hsa-miR-30c-2-3p, hsa-miR-107, hsa-miR-6835-5p, hsa-miR-6785-5p, hsa-miR-3689d, hsa-miR-2467-3p, hsa-miR-600, hsa-miR-1914-3p, hsa-miR-329-3p, hsa-miR-146b-5p, hsa-miR-6743-5p, hsa-miR-192-3p, hsa-miR-4425, hsa-miR-6875-5p,
hsa-miR-450a-2-3p, hsa-miR-4789-3p, hsa-miR-6845-3p, hsa-miR-8085, hsa-miR-25-5p, hsa-miR-6795-5p, hsa-miR-331-3p, hsa-miR-6831-3p, hsa-miR-30c-1-3p, hsa-miR-3689c, hsa-miR-3650, hsa-miR-595, hsa-miR-4292, hsa-miR-133a-5p, hsa-miR-6733-5p, hsa-miR-6827-5p, hsa-miR-4488, hsa-miR-4725-3p, hsa-miR-1229-5p, hsa-miR-4735-3p, hsa-miR-197-5p, hsa-miR-491-5p, hsa-miR-4723-3p, hsa-miR-361-3p, hsa-miR-4712-3p,
hsa-miR-6848-5p, hsa-miR-6783-5p, hsa-miR-6786-5p, hsa-miR-17-3p, hsa-miR-2110, hsa-miR-4752, hsa-miR-6766-5p, hsa-miR-6788-5p, hsa-miR-3691-5p, hsa-miR-6893-5p, hsa-miR-1285-5p, hsa-miR-6726-5p, hsa-miR-665, hsa-miR-4491, hsa-miR-3192-5p, hsa-miR-4736, hsa-miR-195-3p, hsa-miR-6867-5p, hsa-miR-4776-3p, hsa-miR-608, hsa-miR-6780a-5p, hsa-miR-574-5p, hsa-miR-6865-5p, hsa-miR-103a-3p, hsa-miR-18a-5p,
hsa-miR-4726-5p, hsa-miR-3183, hsa-miR-6870-5p, hsa-miR-199a-3p, hsa-miR-4779, hsa-miR-5681a, hsa-miR-6802-5p, hsa-miR-19b-3p, hsa-miR-6090, hsa-miR-615-5p, hsa-miR-920, hsa-miR-6810-5p, hsa-miR-744-5p, hsa-miR-5591-5p, hsa-miR-3129-5p, hsa-miR-4695-5p, hsa-miR-362-3p, hsa-miR-4697-5p, hsa-miR-138-5p, hsa-miR-4688, hsa-miR-1304-3p, hsa-miR-7108-5p, hsa-miR-1265, hsa-miR-3689b-3p, hsa-miR-8056,
hsa-miR-185-3p, hsa-miR-940, hsa-miR-6846-3p, hsa-miR-101-3p, hsa-miR-4251, hsa-miR-6816-5p, hsa-miR-644a, hsa-miR-6131, hsa-miR-1343-5p, hsa-miR-3614-5p, hsa-miR-1197, hsa-miR-183-5p, hsa-miR-4455, hsa-miR-4300, hsa-miR-6815-5p, hsa-miR-3180-3p, hsa-miR-144-3p, hsa-miR-1233-5p, hsa-miR-6756-5p, hsa-miR-658, hsa-miR-19a-3p, hsa-miR-6126, hsa-miR-605-3p, hsa-miR-6803-5p, hsa-miR-486-3p,
hsa-miR-6859-3p, hsa-miR-6769b-3p, hsa-miR-4508, hsa-miR-4271, hsa-miR-4651, hsa-miR-1908-5p, hsa-miR-6134, hsa-miR-1827, hsa-miR-3126-5p, hsa-miR-23b-3p, hsa-miR-5189-3p, hsa-miR-6738-5p, hsa-miR-3688-3p, hsa-miR-23a-3p, hsa-miR-6751-5p, hsa-miR-4261, hsa-miR-376b-5p, hsa-miR-6782-5p, hsa-miR-7111-5p
